Organism: Homo sapiens
Source: miEAA, miRPathDB GO Biological process mature

microRNAs (6):
hsa-miR-146a-5p, hsa-miR-378a-3p, hsa-miR-204-5p, hsa-miR-199a-5p, hsa-miR-133b, hsa-miR-126-3p

microRNA set: chemokine-mediated signaling pathway
